# intestinal mucosa

Organism: Danio rerio
Source: ZFIN single-gene phenotypes, by affected structure or process
Aspect: zebrafish anatomy

Multi-tissue structure of the intestine comprising of the intestinal epithelium and the intestinal lamina propria mucosa.

Genes whose perturbation gives this phenotype (3):
- mapk7 (mitogen-activated protein kinase 7): (decreased thickness) mapk7<syu501/syu501> (AB) ZDB-PUB-230601-34
- epg5 (ectopic P-granules 5 autophagy tethering factor): (morphology) epg5<ia31/ia31> ZDB-PUB-190227-20
- sdhb (succinate dehydrogenase complex, subunit B, iron sulfur (Ip)): (morphology) sdhb<rmc200/rmc200> (AB) ZDB-PUB-201120-54

Further genes annotated to more specific terms (69):
pik3c3 dab2 uhrf1 ptbp1a vps51 spint2 aldh1a2 gle1 axin1 neurod1 cdx1b unc45a ltv1 stat3 klf6a unm_m750 nr1h4 dhrs9 stf amn dot1l slc10a2 nup107 myo1b myh11a
mttp cdipt dhx15 myo5b tm6sf2b unm_m140 pie mib1 rps6ka3a polr3b ascl1a gh1 chd8 rnpc3 vps33b celsr1a sec13 sbds ihha stk11 hnf4a dnmt1 cubn slc25a37 sst2
tpte pllp dact2 npc1 nor apc cse1l ttc7a tcf7l2 nr3c1 ahctf1 asxl1 tert ezh2 mllt10 cyp7a1 atp6ap2 ddx46 pwp2h

Identifier: ZFA:0005660
Parent terms: is a anatomical entity; is a multi-tissue structure; part of intestine
Child terms with annotated genes: intestinal epithelium (70); intestinal lamina propria mucosa (1)
